galactose metabolic process
Escherichia coli K-12, Gene Ontology annotations

The chemical reactions and pathways involving galactose, the aldohexose galacto-hexose. D-galactose is widely distributed in combined form in plants, animals and microorganisms as a constituent of oligo- and polysaccharides; it also occurs in galactolipids and as its glucoside in lactose and melibiose.

Identifier: GO:0006012
Synonyms: galactose metabolism
Parent terms: is a hexose metabolic process
Child terms with annotated genes: galactose catabolic process (7)
Aspect: biological process
Evidence codes: IBA biological aspect of ancestor; IDA direct assay; IEA electronic annotation; IMP mutant phenotype; RCA reviewed computational analysis

Genes annotated directly (6):
- galE (UDP-glucose 4-epimerase): acts upstream of or within, IMP PMID:13914787; IDA PMID:1821806; IMP PMID:7025059 | involved in, IEA
- galK (galactokinase): involved in, IEA; IBA
- galM (galactose-1-epimerase): involved in, IEA
- galR (DNA-binding transcriptional dual regulator GalR): involved in, IEA
- galT (galactose-1-phosphate uridylyltransferase): involved in, IEA
- yidK (putative transporter YidK): acts upstream of or within, RCA PMID:28093455

Further genes annotated to more specific terms (3):
yphB, galU, yihR
